Orthostatic Headache
Homo sapiens, Harmonizome dataset DisGeNET Gene-Phenotype Associations

Link: https://www.disgenet.org/browser/0/1/0/C0751186
Set type: phenotype
Association: gene-phenotype associations curated from genetic association studies
Measurement: genetic association by data aggregation from genome-wide association and other genetic association studies

Genes (7):
- CSF2 (colony stimulating factor 2)
- CSF3 (colony stimulating factor 3)
- GNRH1 (gonadotropin releasing hormone 1)
- IFNA2 (interferon alpha 2)
- IL6 (interleukin 6)
- LAMC2 (laminin subunit gamma 2)
- OXT (oxytocin/neurophysin I prepropeptide)
